Organism: Sus scrofa
Source: Gene Ontology annotations
Aspect: biological process
Evidence codes: IEA electronic annotation

Genes annotated directly (3):
- MBLAC1 (metallo-beta-lactamase domain containing 1): involved in, IEA
- NCBP1 (nuclear cap binding protein subunit 1): involved in, IEA
- NCBP2 (nuclear cap binding protein subunit 2): involved in, IEA

Further genes annotated to more specific terms (16):
- ATM (ATM serine/threonine kinase)
- CPSF2 (cleavage and polyadenylation specific factor 2)
- CPSF3 (cleavage and polyadenylation specific factor 3)
- DCP2 (decapping mRNA 2)
- EXOSC4 (exosome component 4)
- LOC100515533 (histone RNA hairpin-binding protein)
- LSM1 (LSM1 homolog, mRNA degradation associated)
- LSM10 (LSM10, U7 small nuclear RNA associated)
- LSM11 (LSM11, U7 small nuclear RNA associated)
- MTPAP (mitochondrial poly(A) polymerase)
- SLBP
- SSB (small RNA binding exonuclease protection factor La)
- TENT2 (terminal nucleotidyltransferase 2)
- UPF1 (UPF1 RNA helicase and ATPase)
- XRN1 (5'-3' exoribonuclease 1)
- ZNF473 (zinc finger protein 473)

GO term: histone mRNA metabolic process
The chemical reactions and pathways involving an mRNA encoding a histone.
Identifier: GO:0008334
Synonyms: histone mRNA metabolism
Parent terms: is a mRNA metabolic process
Child terms with annotated genes: mRNA 3'-end processing by stem-loop binding and cleavage (7); histone mRNA catabolic process (9)
